Organism: Homo sapiens
Source: ChEA3 tissue library, retina
Content: genes co-expressed with the factor in samples of this tissue

Co-expressed genes (300):
DLX5, ARTN, NGF, LMO7, RGS4, CCDC190, MYOF, CMKLR2, PSMD4P1, HTR1D, RP11-241F15.7, SYNC, THBS1, ADAMTSL1, CAV1, SNX18P26, KCNK2, DYSF, GJD3, CBR3, LMNA, GLIS1, AXL, ALCAM, FOXD4L3,
BANK1, ITGB1, MEMO1P1, RP11-1281K21.1, CALHM2, FHOD1, SH3RF1, ERCC6, GAS6, MEGF6, TPM1, FOXE1, DCBLD1, DOK1, CCBE1, LAMC1, CAVIN1, FAM20C, MLPH, GCNT1, CHRDL1, KRTAP2-2, IQCJ-SCHIP1, RARG, PDCD1LG2,
MSMP, KRTAP2-4, KLF2, LPCAT2, RPS6KA2, RP11-550F7.1, TMOD3, PCED1B, HSF2BP, ETHE1, FOXS1, ATP10D, PRR16, MSRB3, TRAM2, FAM114A1, PPIAP19, SERPINB12, NANS, S100A16, PDLIM7, RHOJ, SPOCK1, RP11-241F15.1, EHD2,
SLC9A7P1, TAGLN2, MYO18A, FN1, CGB8, KCNN4, SYNJ2, MMP2, ADAMTS12, TM4SF1, PYROXD2, CSPG4P13, TGFB1I1, IBSP, ITGA3, DAB2, P2RX6P, TNFRSF11A, LOC440461, SIX1, HTATSF1P2, CCDC9B, CHST3, CSPG4, FOXC2,
TOR4A, GPR39, CKS1BP3, PRR5L, TLN1, PAPSS2, CCN1, FHL2, MTMR11, BAG3, TLR4, MYLK2, STC2, LXN, TRIOBP, RUNX2, ANXA2, ALG1L6P, WNT5B, KCNIP3, KCTD4, ACTN4, CITED2, KLHL5, RP11-101E5.7,
ATP8B1, HEXIM1, ERLIN1, ARHGAP22, TAX1BP3, SLC20A1, CBR1, ITGA5, ATP10A, STK17B, ANTXR2, CAPN2, VEGFC, CTXN1, TPM2, NAV1, UCN2, MAP7D3, LOXL2, PRSS23, ITGB5, LRP12, RPL29P30, VCL, PLCB3,
VCAN, EMP3, CREB3L2, RP11-420L9.2, RP11-77K12.1, FBN1, TMEM256-PLSCR3, ARHGAP18, FLOT1, CFAP45, KRT81, TBXA2R, SHC3, SFRP1, SH2D4A, CCDC80, SH3BP4, STK17A, ARPC5, CDC42EP3, RSU1, RP11-989E6.13, CSRP1, NRP1, MAP3K14,
CKLF-CMTM1, IFNWP19, PLAC1, FKBP9, AC234582.2, NEK7, CTB-60B18.15, AHRR, TNFRSF10D, TAGLN2P1, CYP2F2P, FAM86DP, RP11-761N21.2, PCDHGA7, ASAP2, ARL14, DOP1B, IGFBP7, NIBAN2, RP11-544O24.2, TPM4, ENTPD7, SEC24D, INHBA, TMEM255B,
PLK2, DSG4, PCDHGA11, CBLN3, NMT2, RWDD2B, REEP3, ADRA1B, FOXA1, POGLUT3, SHOX2, CREB3L1, UGDH, SSC5D, STEAP3, KRT86, RRAS, CMTM7, HPCAL1, ACTB, NEXN, RP11-146D12.5, RP11-261C10.7, PRPS1, ULBP2,
RTL3, SLC26A4, AFAP1, TUFT1, ARSJ, FXYD6P2, GLIPR1, EIF2AK4, DLG1, GAS2L1, BAX, ANKRD1, RIN1, TRIM16, SPATC1L, MTX1LP, FLNA, ELK3, DPYD, PML, DAMA-236L13.20, TRIM8, TBC1D2, SRSF9P1, PLAT,
CPA3, VEPH1, GDF6, TMEM171, SLC29A1, CTD-2518G19.1, AL928654.7, CATSPERQ, RP11-622C24.1, NR2F2, PLPP4, LRRC8E, XKRX, RP5-905H7.10, NKX2-5, CH507-396I9.7, PLIN3, QSOX1, G6PD, H4C12, ZYX, DADB-127H9.10, FOXD1, CCDC85B, DSTN,
WNT3, NKX3-2, RASA4DP, PAWR, C12orf75, AC003006.7, FOSL1, WDR1, RP11-119F19.4, RHOA, AC096582.9, CSF1, GALNT2, CTD-2583A14.9, FHL3, NMI, ABC13-48559800H2.1, LRRFIP1, CD151, ACTN1, VASP, GNG12, MSN, C1QTNF2, DENND10P1

Transcription factor: SIM2 (SIM bHLH transcription factor 2)
